# hepatitis C

Organism: Saccharomyces cerevisiae S288C
Source: Alliance of Genome Resources disease annotations
Evidence codes: IEA electronic annotation

A viral hepatitis that results in inflammation located in liver, has material basis in hepatitis C virus (Hepacivirus hominis), which is transmitted by blood from an infected person enters the body of an uninfected person. The infection has symptom fever, has symptom fatigue, has symptom loss of appetite, has symptom nausea, has symptom vomiting, has symptom abdominal pain, has symptom clay-colored bowel movements, has symptom joint pain, and has symptom jaundice.

Associated genes (13):
- STE6 (ATP-binding cassette a-factor transporter STE6): implicated via orthology, IEA based on ABCB11 (Hsa); IEA based on ABCB1 (Hsa), ABCB11 (Hsa)
- SMF3 (putative divalent metal ion transporter SMF3): implicated via orthology, IEA based on SLC11A1 (Hsa)
- EST2 (telomerase reverse transcriptase): marker via orthology, IEA based on TERT (Hsa)
- SMF2 (divalent metal ion transporter SMF2): implicated via orthology, IEA based on SLC11A1 (Hsa)
- ALT2 (alanine transaminase ALT2): marker via orthology, IEA based on GPT (Hsa), GPT2 (Hsa)
- SMF1 (divalent metal ion transporter SMF1): implicated via orthology, IEA based on SLC11A1 (Hsa)
- ECM38 (gamma-glutamyltransferase): marker via orthology, IEA based on GGT1 (Hsa)
- BNA2 (dioxygenase BNA2): marker via orthology, IEA based on IDO1 (Hsa)
- ALT1 (alanine transaminase ALT1): marker via orthology, IEA based on GPT (Hsa), GPT2 (Hsa)
- IPL1 (aurora kinase): marker via orthology, IEA based on AURKA (Hsa)
- HAM1 (nucleoside triphosphate pyrophosphohydrolase HAM1): implicated via orthology, IEA based on ITPA (Hsa)
- VPS1 (dynamin-like GTPase VPS1): marker via orthology, IEA based on Mx1 (Rno) | implicated via orthology, IEA based on MX1 (Hsa)
- GTT2 (glutathione transferase GTT2): implicated via orthology, IEA based on GSTT1 (Hsa)

Identifier: DOID:1883
Synonyms: hepatitis C infection; hepatitis nonA nonB; NANBH; parenterally transmitted non A, non B hepatitis; parenterally-transmitted viral hepatitis, non-A, non-B; PT-NANBH
Parent terms: is a Human Viral Hepatitis; is a Flaviviridae Infections
